# Griscelli syndrome type 1

Organism: Mus musculus
Source: Alliance of Genome Resources disease annotations
Evidence codes: IEA electronic annotation; TAS traceable author statement

A Griscelli syndrome characterized by silvery gray sheen of the hair, hypopigmentation of the skin and neurological impairment without immunodeficiency that has material basis in mutations in the MYO5A gene on chromosome 15q21.2.

Associated genes (3):
- Myo5c (myosin VC): implicated via orthology, IEA based on MYO4 (Sce), hum-2 (Cel)
- Myo5a (myosin VA): implicated, TAS (Myo5a<d-l34J>); TAS (Myo5a<d-n>) PMID:21508232 | implicated via orthology, IEA based on MYO4 (Sce), MYO5A (Hsa), hum-2 (Cel)
- Myo5b (myosin VB): implicated via orthology, IEA based on MYO4 (Sce), hum-2 (Cel)

Identifier: DOID:0060832
Synonyms: Griscelli-Prunieras syndrome type 1; Griscelli-Pruniéras syndrome type 1; Griscelli syndrome, cutaneous and neurological type; Griscelli syndrome, cutaneous and neurologic type; Griscelli syndrome with neurological impairment; Griscelli syndrome with neurologic impairment
Parent terms: is a Griscelli syndrome
